Gene set: regulation of anterior head development (GO:2000742)
Species: Danio rerio
Database: FishEnrichr library GO Biological Process GeneRIF Predicted zscore
Set type: genes predicted for the term from their co-expression with genes already linked to it

Genes (117):
selenoh, cdkn1ca, lft1, vangl2, pou5f3, rap1aa, smad5, ddx46, hes6, arf5, utp25, dld, snai1a, nog1, kri1, gata6, wee1, tdgf1, nom1, pip5k1aa, psenen, bmp2b, smarcc1a, esco2, efnb2b,
cenpw, cyp26a1, polr1d, ddx27, cdt1, grhl3, sfrp1a, etv5b, rad21a, sae1, ror2, myf5, crabp2b, foxh1, olig4, ccnd1, tbx16l, apela, nop10, alcamb, chrd, akap12b, ybx1, her7, ryk,
klf17, msgn1, fbl, sp5l, pcna, lft2, nup62l, ssrp1a, foxi1, her5, smo, fzd7a, sall4, dhfr, her1, metap2b, vox, stm, pes1, aplnrb, cdx4, slc43a1a, hcfc1a, wnt11, actl6a,
sox32, dpy30, tbx16, gspt1l, gsc, snu13b, nolc1, her8a, hes3, irx7, has2, smarca4a, nxt2, dvl2, ctcf, rarab, ddx39ab, foxa3, hdac1, dkc1, snw1, fgf8a, ncaph, foxd3, dhx16,
hspb1, ruvbl2, racgap1, otx2a, tbxta, slc16a1b, wnt8a, meox1, elavl1a, cers2b, wnt5b, etv4, mespba, arf1, nucleolin, gar1, chd7
